respiratory chain complex IV
Candida albicans SC5314, Gene Ontology annotations

A part of the respiratory chain, containing the 13 polypeptide subunits of cytochrome c oxidase, including cytochrome a and cytochrome a3. Catalyzes the oxidation of reduced cytochrome c by dioxygen (O2).

Identifier: GO:0045277
Synonyms: cytochrome c oxidase complex
Parent terms: is a cytochrome complex; is a respiratory chain complex; is a transmembrane transporter complex; is a oxidoreductase complex
Aspect: cellular component
Evidence codes: IBA biological aspect of ancestor; IEA electronic annotation; ISS sequence or structural similarity

Genes annotated directly (8):
- COX13 (cytochrome c oxidase subunit VIa): part of, IBA
- COX3b (cytochrome oxidase subunit 3): part of, ISS PMID:15449175; IEA
- COX1: part of, ISS PMID:15449175; IEA; IBA
- COX2 (cytochrome oxidase subunit 2): part of, ISS PMID:15449175; IEA; IBA
- COX5 (cytochrome c oxidase subunit Va): part of, IBA
- COX6 (cytochrome c oxidase subunit VI): part of, IBA
- COX3a (cytochrome oxidase subunit 3): part of, ISS PMID:15449175; IEA
- CAALFM_C703880CA (uncharacterized protein): part of, IEA; IBA

Genes annotated directly: part of, IEA (4):
- CAALFM_C604250WA (cytochrome c oxidase subunit VIb)
- CAALFM_C108610CA (uncharacterized protein)
- CAALFM_CR10280WA (uncharacterized protein)
- CAALFM_C301540WA (uncharacterized protein)
